Organism: Caenorhabditis elegans
Source: WormEnrichr library GO Biological Process AutoRIF Predicted zscore
Set type: genes predicted for the term from their co-expression with genes already linked to it

Genes (200):
aat-5, abts-3, ace-2, aexr-3, aldo-1, amt-3, arcp-1, arrd-18, atln-2, bug-1, C03H5.6, C26D10.6, cab-1, camt-1, cdk-14, cdka-1, cebp-1, ceh-14, ceh-18, cest-19, cha-1, ckk-1, ckr-2, clh-2, cpna-5,
daf-5, dgk-1, dgk-3, dgk-5, DH11.5, dkf-2, dlk-1, dmsr-1, dmsr-8, dop-1, dop-2, dop-5, dyn-1, eat-4, egl-10, egl-2, egl-21, egl-4, egl-8, exc-7, exp-2, F20D6.8, F21D12.3, F32B5.6, F32B5.7,
F46G10.2, F54G2.1, flp-19, fmil-1, frm-8, frpr-5, gap-1, gar-2, gbb-1, gbb-2, gfrl-1, glb-24, glb-25, glc-3, glt-4, gpa-3, gpa-7, gpcp-1, H10E21.5, hda-4, hif-1, ida-1, ilcr-1, irld-2, jip-1,
jnk-1, jph-1, K09E9.4, kcc-2, kcnl-1, kin-1, kin-2, klp-4, klu-2, kvs-3, lec-3, lgc-39, lgc-50, lgc-56, lim-9, lin-14, lin-2, lite-1, madf-9, marc-5, mca-3, mec-1, mec-18, mec-4, mef-2,
mfsd-6, mgl-2, mgl-3, mpz-1, mrp-2, nca-2, ncs-2, ncx-2, ncx-4, nep-11, nep-2, nep-26, nhr-157, nhr-45, nhr-6, nhr-88, nkb-1, nlg-1, nlp-14, npr-16, npr-2, npr-28, nrsn-1, nrx-1, nssp-70,
olrn-1, pde-1, pde-3, pde-4, pde-6, pdfr-1, pghm-1, pkc-1, plc-1, pll-1, prhg-1, ptl-1, qui-1, R02F11.2, rbf-1, rga-6, rgs-6, rimb-1, rpy-1, saeg-1, sbt-1, seb-3, shk-1, shl-1, sipa-1,
slo-1, slo-2, srr-4, srsy-2, T07F12.4, T12A7.2, T22F7.4, T28D6.5, tax-6, tba-5, tbc-8, tent-5, tmc-1, toe-4, tom-1, tpa-1, trk-1, trp-2, twk-17, twk-2, twk-29, tyra-3, unc-10, unc-103, unc-104,
unc-13, unc-14, unc-18, unc-2, unc-31, unc-36, unc-49, unc-53, unc-58, unc-64, unc-7, unc-77, unc-79, unc-80, unc-9, vhp-1, W05F2.7, xbx-5, Y105C5A.15, Y42G9A.3, Y54G2A.26, ZC239.6, ZC581.9, zfh-2, ZK470.2

Gene list: response to copper ion (GO:0046688)
